Barre Lieou syndrome
Homo sapiens, Enrichr library Rare Diseases AutoRIF ARCHS4 Predictions

Set type: genes associated with a disease
Resource: https://amp.pharm.mssm.edu/geneshot/

Genes (200):
A1BG, A1CF, A2M, ABCB11, ABCB4, ABCC2, ABCC6, ABCG5, ABCG8, ACOT12, ACOX2, ACSM2A, ACSM2B, ACSM5, ADH1A, ADH4, ADH6, AFM, AGT, AGXT, AGXT2, AHSG, AKR1C4, ALB, ALDH4A1,
AMBP, ANG, ANGPTL3, AOX1, APCS, APOA2, APOA5, APOB, APOC1, APOC2, APOC3, APOC4-APOC2, APOF, APOH, APOM, ARG1, ASGR1, ASGR2, BAAT, BHMT, BHMT2, C2, C2orf72, C3, C3P1,
C4A, C4B, C4BPA, C4B_2, C5, C8A, C8B, C9, CES1, CFB, CFH, CFHR1, CFHR2, CFHR3, CFHR4, CFHR5, CFI, CHRD, CP, CPB2, CRYAA, CYP2A6, CYP2B6, CYP2C8, CYP2C9,
CYP2D6, CYP2E1, CYP4A11, CYP4A22, CYP4F2, CYP8B1, DPYS, EHHADH, EPHX1, F11, F12, F13B, F2, F5, F7, F9, FCN2, FGA, FGB, FGFR4, FGG, FGL1, FMO3, FMO5, FTCD,
G6PC1, GCKR, GJB1, GLYAT, GLYCTK, GNMT, GYS2, HAO1, HAO2, HGD, HGFAC, HNF4A, HP, HPD, HPN, HPR, HPX, HRG, HSD17B6, HYAL1, IGFBP1, INHBC, ITIH1, ITIH2, ITIH3,
ITIH4, KNG1, LPA, MAOB, MASP2, MAT1A, MBL2, MLXIPL, MST1, MST1P2, MTND4P20, NR1H4, NR1I2, ORM1, ORM2, OTC, PAH, PC, PCK2, PCSK6, PCYT2, PGLYRP2, PIPOX, PLG, PLGLB2,
PON1, POR, PROC, PRODH2, RARRES2, RBP4, RGN, RP4-608O15.3, RP5-966M1.6, SAA4, SARDH, SDS, SEC16B, SEMA4G, SERPINA1, SERPINA10, SERPINA11, SERPINA3, SERPINA4, SERPINA5, SERPINA7, SERPINC1, SERPIND1, SERPINF2, SERPING1,
SLC10A1, SLC13A5, SLC17A2, SLC22A1, SLC22A7, SLC25A47, SLC2A2, SLC38A3, SLC39A14, SLCO1B1, SMLR1, SULT2A1, TAT, TDO2, TF, TFR2, TM4SF5, TMPRSS6, TMT1A, UGT1A4, UGT2B10, UGT2B4, UGT2B7, UROC1, VTN
